Organism: Homo sapiens
Source: Harmonizome
curated annotations of genes with molecular functions

MAPT (histone-dependent DNA binding)
NLRP2, PYCARD (Pyrin domain binding; Interacting selectively and non-covalently with a Pyrin (PAAD/DAPIN) domain, a protein-protein interaction domain that has the same fold as the Death domain. (Gene Ontology, GO_0032090))
TREH (alpha,alpha-trehalase activity; Catalysis of the reaction: alpha,alpha-trehalose + H2O = 2 D-glucose. (Gene Ontology, GO_0004555))
EPHA4, INPP5A, LSM4 (PH domain binding; Interacting selectively and non-covalently with a PH domain (pleckstrin homology) of a protein, a domain of about 100 residues that occurs in a wide range of proteins involved in intracellular signaling or as constituents of the cytoskeleton. (Gene Ontology, GO_0042731))
REEP1, RTP1, RTP2, RTP3, RTP4, RTP5 (olfactory receptor binding; Interacting selectively and non-covalently with an olfactory receptor. (Gene Ontology, GO_0031849))
TERT (telomerase RNA reverse transcriptase activity; Catalysis of the extension of the 3' end of a DNA strand by one deoxynucleotide at a time. Cannot initiate a chain de novo; uses the RNA subunit of the telomerase enzyme complex as its template. (Gene Ontology, GO_0003721))
DLG1, LIN7A, LIN7B, LIN7C (L27 domain binding; Interacting selectively and non-covalently with a L27 domain of a protein. L27 is composed of conserved negatively charged amino acids and a conserved aromatic amino acid. L27 domains can assemble proteins involved in signaling and establishment and maintenance of cell polarity into complexes by interacting in a heterodimeric manner. (Gene Ontology, GO_0097016))
IL6R (ciliary neurotrophic factor binding; Interacting selectively and non-covalently with the cytokine ciliary neurotrophic factor. (Gene Ontology, GO_0070119))
POLRMT, PRIM1, PRIM2, PRIMPOL (DNA primase activity; Catalysis of the synthesis of a short RNA primer on a DNA template, providing a free 3'-OH that can be extended by DNA-directed DNA polymerases. Catalyzed by a DNA-directed RNA polymerase that forms a complex with alpha DNA polymerase. (Gene Ontology, GO_0003896))
CITED1, CITED2, MED1, PPARG, PROX1, RXRA (LBD domain binding; Interacting selectively and non-covalently with the LBD, the ligand binding domain found in nuclear receptors. In general, the LBDs consist of three layers comprised of twelve alpha-helices and several beta-strands that are organized around a lipophilic ligand-binding pocket. (Gene Ontology, GO_0050693))
MSH2, MSH3, PCNA (dinucleotide insertion or deletion binding; Interacting selectively and non-covalently with double-stranded DNA containing a dinucleotide insertion or deletion. (Gene Ontology, GO_0032139))
APTX, MSH2, MSH3, MSH6, MUTYH, TDG (mismatched DNA binding; Interacting selectively and non-covalently with double-stranded DNA containing one or more mismatches. (Gene Ontology, GO_0030983))
GCK, HK1, HK2, HK3, HKDC1 (fructokinase activity; Catalysis of the reaction: ATP + D-fructose = ADP + D-fructose 6-phosphate. (Gene Ontology, GO_0008865))
LSM10, SLBP, SNRPD3 (histone pre-mRNA DCP binding; Interacting selectively and non-covalently with the downstream cleavage product (DCP) generated by histone pre-mRNA 3'-end processing. (Gene Ontology, GO_0071208))
HMGB2, SAP30L (non-sequence-specific DNA binding, bending)
ATRX, CHAF1A, LBR, NIPBL, SP100, TRIM28 (chromo shadow domain binding; Interacting selectively and non-covalently with a chromo shadow domain, a protein domain that is distantly related, and found in association with, the chromo domain. (Gene Ontology, GO_0070087))
CASP10, CASP8, FADD, NOL3 (death effector domain binding; Interacting selectively and non-covalently with a DED domain (death effector domain) of a protein, a homotypic protein interaction module composed of a bundle of six alpha-helices that is related in structure to the death domain (DD). (Gene Ontology, GO_0035877))
IDNK (gluconokinase activity; Catalysis of the reaction: D-gluconate + ATP = 6-phospho-D-gluconate + ADP + 2 H(+). (Gene Ontology, GO_0046316))
SAMHD1 (dGTPase activity; Catalysis of the reaction: dGTP + H(2)O = 2'-deoxyguanosine + 2 H(+) + triphosphate. (Gene Ontology, GO_0008832))
ESRRG, PPARGC1B, ZNF653 (AF-2 domain binding; Interacting selectively and non-covalently with the AF-2 domain of a protein, a highly conserved ligand-dependent transactivation domain which is essential for receptor-mediated transcriptional activation. (Gene Ontology, GO_0050682))
BLM, MEN1, RAD18, WRN (Y-form DNA binding; Interacting selectively and non-covalently with segment of DNA shaped like a Y. This shape occurs when DNA contains a region of paired double-stranded DNA on one end and a region of unpaired DNA strands on the opposite end. (Gene Ontology, GO_0000403))
CARD8, TRIM16 (NACHT domain binding; Interacting selectively and non-covalently with a NACHT (NAIP, CIITA, HET-E and TP1) domain. The NACHT domain consists of seven distinct conserved motifs, including an ATP/GTPase specific P-loop, a Mg(2+)-binding site and five more specific motifs. (Gene Ontology, GO_0032089))
C9orf78, EFTUD2, PRPF8 (U5 snRNA binding; Interacting selectively and non-covalently with the U5 small nuclear RNA (U5 snRNA). (Gene Ontology, GO_0030623))
COLEC12, ENG, GALK1, LGALS9 (galactose binding; Interacting selectively and non-covalently with the aldohexose galactose (galacto-hexose), a common constituent of many oligo- and polysaccharides. (Gene Ontology, GO_0005534))
HSP90AA1, HSP90AB1, PDE2A, SRP72, STUB1 (TPR domain binding; Interacting selectively and non-covalently with a tetratricopeptide repeat (TPR) domain of a protein, the consensus sequence of which is defined by a pattern of small and large hydrophobic amino acids and a structure composed of helices. (Gene Ontology, GO_0030911))
ABL1, HMGB1, HMGB2, PSIP1, RPS3, TOP1 (supercoiled DNA binding; Interacting selectively and non-covalently with supercoiled DNA. For example, during replication and transcription, template DNA is negatively supercoiled in the receding downstream DNA and positively supercoiled in the approaching downstream DNA. (Gene Ontology, GO_0097100))
BLM, POT1, RECQL4, WRN (telomeric D-loop binding)
SNAPC3 (bent DNA binding)
COIL, ISG20, PRPF8, SF3B3, SNRPA1 (U2 snRNA binding; Interacting selectively and non-covalently with the U2 small nuclear RNA (U2 snRNA). (Gene Ontology, GO_0030620))
ERI1, SLBP (histone pre-mRNA stem-loop binding; Interacting selectively and non-covalently with a conserved stem-loop structure found in histone pre-mRNAs. (Gene Ontology, GO_0071207))

Collection: GO Molecular Function Annotations 2023
